Set: NCIH929
Species: Homo sapiens
Database: Harmonizome dataset CCLE Cell Line Gene Expression Profiles
Description: Human multiple myeloma cell line; established from the pleural effusion of a 62-year-old white woman with myeloma (IgAkappa) at relapse. (BRENDA Tissue and Enzyme Source Ontology, BTO_0002416)
Set type: cell line
Association: gene-cell line associations by differential expression of gene across cell lines
Measurement: gene expression by microarray

High expression (1050):
AMPD1, ARMC2, ST8SIA2, GABRR2, C21orf91-OT1, RNF122, DPY19L2P3, GRK6, RBFA, ABCB9, ZBP1, TNFRSF17, SUB1, LIME1, SRP19, INPP4A, PRKAG3, ZNF675, WFDC8, NXPE3, SLC2A5, ST3GAL6, SIRAL1, C21orf91, VAV1,
DCPS, TTC41P, KCND3, AIRE, TPST2, DPM1, ALDH16A1, TREX2, POMK, ST8SIA4, RAB24, UTP14A, LOC100507562, ECE2, EAF2, FASTKD3, ZNF335, UAP1, CYSLTR1, LENEP, ANKRD49, THAP1, STK17B, FGF22, ZGPAT,
RLN3, RNF133, LINC00445, ZC2HC1B, KCNA2, LOC100506107, PHAX, GPATCH11, ITGB7, GLT8D1, UTP3, FAM186B, KRTAP13-1, SERPINA12, HOOK3, MCL1, B4GALT3, ALKBH7, TIMM8B, SPP2, PPP3CC, LINC00308, MAPKAPK2, GFER, SEC61B,
UBE2J1, KCNK12, PPP3CA-DT, MRPS21, GRIK4, NES, ELL, ME2, SPCS1, TAF1D, MAGEB3, GRWD1, RBMX2, ATP5MG, GPRIN3, SLC25A46, LDLRAP1, COL19A1, TMCO1, MRPL54, XYLT1, LINC01547, SCO2, MTDH, MC2R,
TRAPPC4, CCDC32, SPO11, KTI12, OXSM, VPS37B, C11orf71, MGAT3, FDXACB1, SLC5A2, SLC25A20, DERL3, TMEM218, SEMA4A, PACSIN1, TIGIT, CIDEA, IGHE, PPP1R16B, RHO, CASP10, RIOK2, SNORA25, CLDN17, CABP2,
JCHAIN, SPPL2C, CLN6, OR2F2, DNAJC1, HOMER3, XIAP, PLAAT2, SDHD, F12, DNAJB12, HNRNPLL, PXT1, PRDM1, SARAF, PUS3, DNAAF1, C16orf54, MANEA, ANKRD39, CDKN2C, RPL10L, NGLY1, PDK1, MMADHC,
DPPA5, LOC283194, PIN1P1, VWA5B1, LOC340074, KBTBD3, AFMID, ARHGAP45, OXR1, LINC00208, ARHGAP4, SRPRA, AQP8, DMXL1, SYCP3, CCR1, BTN2A2, SNHG9, TMEM184B, SPACA3, CYP3A43, XBP1, NAA10, NEURL2, INTS12,
AASDHPPT, CYTIP, TTLL10, HSCB, NSD2, KCNK16, TMEM256, ANKRD34C, IL17A, THEMIS2, EIF2AK3, MIP, IFI27L2, TPO, OOEP, EDEM3, PPCDC, DPM3, RNF170, NOPCHAP1, KPLCE, LAGE3, DNAJB9, VWA3A, GIN1,
SAR1B, ABCA7, OR2M4, EVI2A, TRAV8-3, UHMK1, VENTXP1, CLECL1, GNLY, CPNE5, OTUD5, ZNF341, PEX16, ASB15, FLJ25758, ODF4, CST8, MED7, TUT7, ANKRD23, LAX1, PIK3C2A, CD48, LINC00523, IGFLR1,
IL6R, PPP4R3C, STON2, MTRR, SSR4, CHCHD2, UPP2, LOC90834, FAM133A, UQCR11, SLC25A14, C1D, TAS2R1, SPATA24, SMIM21, HAX1, MORC1, CRYBB1, EPX, DUSP12, TIMD4, UCN3, GPRC5D, LOC149373, WDR45,
PM20D2, PMVK, EVI2B, FBXO25, SNAI3, DUSP5, SPCS3, METTL21C, P2RY6, A4GNT, UBA5, RAP1A, CES4A, LOC100652768, GUSBP5, CHSY1, MYCBPAP, CFAP68, LOC100506571, DRC2, POC5, EOLA2, NDUFB3, PRKCG, SRFBP1,
GFOD1, H1-6, LRRC56, CYP20A1, LOC100131496, LRRC71, HINFP, ATOSA, GMPPB, ATXN8OS, MRPL53, MCPH1, CCDC159, OR8G2P, LINC00851, FOXO3, GAS2L2, BTG2, C20orf141, CLPP, MB, SS18L2, CCL1, C20orf181, ARHGEF12,
IFNAR2, GHRLOS, CABP4, OR2H1, SNHG6, CKLF, CCNC, TRADD, SRPK2, PCARE, MAGEB1, RPUSD4, PRM3, ERVV-1, UBL4A, LILRP2, PLA2G2D, CCDC39, SLC22A24, APOC1P1, APBA3, TRAPPC5, TREML2, CCDC60, NXNL2,
FAM30A, PINX1, ZBTB38, P2RY4, ANKRD12, RP1L1, CEP164, ANGPT4, CWF19L2, ZNF394, JTB, COMMD3, CD38, ROPN1L, LOC100505853, KLHL20, OR3A2, NRAS, MZB1, STAT4, HOMER2, OR10H3, SELENOK, RPS14, HM13,
TLE6, KCNA3, IL32, KGD4, SSR2, SLC4A9, RBM38, APOBEC3D, STH, KCNJ9, ZNF200, IL12A, LSM10, NR5A1, GABRG2, MTMR12, UBXN8, DNAH1, ALG2, BSND, C11orf65, TNN, SNHG7, SCYL3, SNORA61,
CALML4, CASP3, UFC1, CORO7, SH2D2A, TMEM70, SRSF8, POM121L12, PLAC4, CBX6, PWRN1, SPAM1, RMDN2, NACA4P, CHMP4B, AIPL1, RAB30, PPP1R2, LILRB4, FMO2, ZBTB24, LOC339593, SNX18, BMP8B, ADORA2A,
NAPSA, GOLGA6L2, FAM89B, FICD, GALT, FOXRED1, VPS11, MAF, POU5F1P4, HMBS, CXCR3, TMEM266, TXNDC15, TTTY11, LSP1, ISG20, SMPD2, PTRH2, IER3IP1, ACOD1, ZNF598, HTR3C, STKLD1, MESP2, DAP3,
MAPT-AS1, GARIN5B, GDPD2, METTL18, LOC100134368, PGBD4, HELQ, CD320, TRAV12-2, STOML3, GALM, DHRS7C, VAMP4, CYP2C19, R3HCC1, TOR3A, CCKAR, MRPL36, FYRD1, NDUFA11, RPP25L, RCBTB2, OR10A4, ZPR1, MYH15,
PEX11G, TRIM52, BTNL2, CHST5, USO1, LOC100507424, EVI5L, C18ORF21, SLC6A18, CLEC7A, PABPC4, IGKC, FSCN3, DCAF8, LOC151484, TRIM61, UBALD2, ZNF275, G6PC1, SPRR2A, TMEM208, USP28, SLC4A1, SMCO4, PCDHGA9,
GK2, ZDHHC14, CCNG1, CCR10, MAN1A1, SH2B2, BEX5, MIOX, FERRY3, MINPP1, DISC1, KRTCAP2, KLLN, TRPC5, DAD1, RASA2, ELOC, GPATCH4, IFNA5, SLC22A9, CPEB4, OTUB2, CLEC4GP1, DKFZP434A062, UVRAG-DT,
KRT37, OR1I1, DENND4B, NDUFA2, ARNT, LMX1A, CNGA4, FAM215A, FDX1, NOP9, MDM2, LOC100505918, ANAPC10, SLC22A31, RABGGTB, PIM2, KIAA1328, SPATA31E1, QTRT1, SF3B5, PHIP, C8orf76, ANKRD46, ZSCAN10, GAB4,
WNT9B, SELENOT, ZNF593, PEX5L-AS2, PLAG1, FASTKD1, CCSAP, BRD7P3, SLC25A42, LAMP5, CDH15, RPP40, ATP6V1G1, TSHB, PPOX, RSPH4A, MAGEE2, CDC20B, UBE2G1, LOC283856, ISG20L2, NHERF1, GABRA6, LINGO3, LOC100505658,
PRPS1L1, NCOA3, CACNB1, PCDH12, SIRT6, PET100, CIMIP6, ACYP2, TUSC2, SEC11C, LOC100505711, SIGLECL1, ADRB3, TBC1D25, KIAA1217, TNFAIP8, TRAF3IP3, KLF2, DEF6, OR10H2, MAGEC1, AQP3, LOC645188, SLC34A3, COL9A1,
FAM174A, GP1BA, RTCB, TXNDC11, KRTAP3-2, NUDT16L1, COL18A1-AS1, TMEM259, IL9, CHIT1, LY6G6F, SETBP1, TADA1, EML3, CD28, TFAP2D, TECTB, CUL5, SPEM1, GJA10, LOC100506274, LOC441025, LYZL6, CYP21A2, CWC15,
CALHM3, CALR3, MAGEH1, DENND6B, MYL1, NKAPD1, ARMCX5, LOC100130872, PHYKPL, PPWD1, LOC100652999, CHST15, FGFR3, CYB561D2, NDUFA7, LECT2, PIH1D1, ACOXL, DRC1, OPRL1, PUS7L, FBXO39, PAIP2, MPI, PSMD4,
FSCN2, PTPRG, HBM, CYBC1, FCRL2, FEZF2, OTUD6B, COPS4, CSN1S2AP, LINC00163, TNMD, FOXN1, CYP1A2, LOC145783, NBEA, PREB, ARHGEF2, SWSAP1, CER1, OSTF1, LOC100507391, DYDC1, LOC100506354, DEPTOR, TPTE,
HGC6.3, GLDC, RASAL3, LINC02716, H2AP, DENND2C, LOC100505811, MGAT2, EPHA8, SLC34A1, CCDC38, NOP58, GORAB, LOC646762, PCBP1-AS1, AVPR1A, NR1I3, TSTD1, LACTB2, NUDT18, TEX19, LOC100507530, GON4L, ZNF557, TMCO2,
TIPRL, SHISAL2A, CHST12, IZUMO2, GVINP1, ARIH2, IL23R, MTRES1, SERPINB12, SNHG12, GPRIN1, CEP128, LRWD1, CCDC33, HERPUD1, STK33, ATP8B2, SLC47A1, LINC01618, PLAC8L1, ZNRD2, FKBP11, CCDC88C, DERL2, NACA2,
ITGA8, DNAH8, ETV3, COL24A1, GNG7, GTPBP3, WNT10B, LCORL, NPFFR1, LOC100506403, PSMG4, MLC1, SPATA31D1, MFSD6L, LCE1B, C19orf25, POLR2K, SLC25A48, LOC400958, ZAN, SNORD104, ZSCAN1, PHF19, ZNF57, SPRR4,
KLK4, CCL4, PYDC1, OXER1, NDUFAF8, MRGPRG-AS1, UBE2B, SCGB1C1, GRM5, PRDM10-DT, JAKMIP2, KIF5A, DNAJB8, LOC729506, HK3, NAT1, CTSO, TRAV22, DENND1B, C16orf82, CHIC1, TEFM, ZNF688, LINC00528, CCDC138,
OR51I1, FES, DCUN1D5, RUFY3, CALCR, ABRA, CHAC2, SYF2, LOC100505718, RPL36, CSDC2, LINC00112, VARS1, PSMA2, IDH3G, NDUFAF4, GOLGA8A, ZNF717, CASP14, REG1CP, SUPT3H, CD160, ADAM18, CALHM6, DUSP23,
LYVE1, TPD52L3, TPD52, EHBP1L1, PRR29, NFX1, PRKD2, AMDHD2, SLC12A3, GUCY1A1, OR51M1, ARL5A, PPAN, LOC100506319, EBAG9, PMCHL1, LOC100506813, HCCAT5, CNTN5, FLAD1, CYTH4, SPATA32, ACP4, DDHD1, KRTAP9-3,
AQP2, MRPL32, PATE2, EIF3G, MEPE, SDF2L1, LHCGR, CELA2B, ZNF843, LOC100506236, CDH9, POU5F2, CLDN19, P2RX5, SLC38A9, PKP2, ATP1A1-AS1, GABRQ, PNLIPRP1, C20orf202, TENT5C, CNPY2, KY, LINC01023, ZW10,
LINC02961, ARHGAP27P1, GJB4, PCDHGC5, TOMM40L, SYPL2, GPR63, ANKRD36BP2, RPP38, SLC2A11, KRT78, APOBEC2, CLPTM1L, LOC100505474, SFTPB, LINC00494, SH3BP2, SYCE1L, CD58, ITGAL, KLF17, ADGRG5, MOG, NUF2, COX6C,
F2R, SETD6, ARHGAP30, WNT1, TTLL7, CD8B, SLC5A5, CORO1A, CCDC196, KBTBD8, GRM3, GABRR1, FBH1, CIMAP1D, CDH20, LOC388882, LOC285692, LOC100128751, IFNLR1, ZMAT2, TSHR, IFNAR1, GRM1, RBM45, REXO6P,
PCSK6, USE1, TIMM13, CENATAC, CCDC57, HTR2C, CDKN2A-AS1, VBP1, STAG2, MRPL9, BMP8A, CALHM1, ZNF215, MARCHF8, C20orf203, MYRF-AS1, GRSF1, ALKBH8, FTCDNL1, POLR3C, C2CD2L, POM121L2, IZUMO4, JMY, PACS2,
CFAP74, MCOLN1, CARNS1, ATP5IF1, CCDC185, PCDHB1, MED11, TRMT1, KLK14, SLC39A3, CD3E, TNFRSF14, KLHL34, CECR3, PYY2, LY9, H2BW2, ZSWIM6, CPLX3, MEI1, LINC00487, RGS6, GRIK1-AS2, LOC100505835, CDC42SE1,
MAN2A1, ADAMTS9-AS2, CLK2, MCEE, MAGEB6, GH1, NDUFS2, TTC1, SDS, FAM209A, LINC02860, ZBTB20-AS1, AGK, PPP3CB, APOBEC4, NUDCD2, ATG4C, LEFTY2, MAGEA4, GEMIN6, NDNF, LOC145845, CCL21, SSX1, LOC93432,
CYLC1, IGLV4-60, NEU2, H1-7, SCGB1D1, GAB1, STEAP1B, RFPL3S, RPS19, CPAMD8, FCGR3B, USP16, FCMR, ATG4A, DAZL, CD40LG, IQGAP2, C2orf76, REM2, MFNG, SCAND1, NXPE4, SOAT2, IL12RB1, PNPLA7,
FBXL15, LOC100506606, POLR3GL, DTHD1, FOXN4, RIOX2, LIMD1, PPA2, TTBK1, ASIC5, NPAS4, KLHL11, METTL25, ENO1-AS1, EXOC3L2, TLR8-AS1, IL25, LOC100507480, ENSA, ASB16, POU3F3, COX7C, LOC143188, DPH2, LYSMD3,
P2RX2, ASB2, CYB5R4, LOC100128176, FLJ40288, SLC35H1, PIGM, CNBD2, NIFK, TUBA4B, ABCC10, SRL, LOC286114, ABHD16B, CTU2, TACR3, KNCN, OTOF, IGLV7-43, ATP6V0B, SCRT1, TRAV16, CST9L, LOC100130700, TSEN54,
TRIAP1, ERCC6L2-AS1, SELPLG, TRABD, PTH, HYLS1, ENPP6, MAP3K5, KRT27, RAB36, MYO1H, CENPL, UBIAD1, PFDN4, UGT2B17, ARFRP1, HSD3B2, SMAD1, TMC6, DEFA5, TRAV30, ASNSD1, TRBV7-3, LACRT, CFAP47

Low expression (293):
RAC1, C5orf34, ZNF12, PPME1, PKN2, ARHGAP35, ZNF644, APAF1, TSEN34, CHD3, MBOAT7, STK35, TSC22D2, GATAD1, H3-3B, ROCK2, STX6, SLC28A2, PTBP2, CCDC6, STAU1, VEZF1, BCL10, NPC1, FAM66C,
KDELR2, HNRNPH3, RAB11A, VPS26A, CHRNB4, BIVM, ATXN2, RTN4, PGLS, PHF13, MLF2, AEBP2, ABL1, AHCYL1, GCLM, TRIM28, GFUS, PACSIN2, CMAS, SLC20A1, SPPL3, DVL3, NFE2L1, ASAP1, LRRC36,
CUL4A, EIF3B, GGPS1, RNF216, TTLL5, GPR107, UBAC2, LAMP1, WNK1, PANK1, CLTC, DERA, WBP11, RPE, ABCD3, STRAP, HSDL2, SLC7A11, GSK3B, MRFAP1, TGIF1, NSFL1C, CDH5, SCRIB, ANKS1A,
GAPDH, FAM234A, DSTNP2, PPP4R1, WASL, CDK16, AGL, CUEDC1, RSPH3, CSRNP2, DENND5A, USP24, DAGLB, DNAL4, CASP12, XPO1, ZNF473, COPS7A, MTCH1, SGPL1, TBP, SCCPDH, PUF60, UBR4, PPP2R1A,
IDH1, KLHL42, ATG16L1, PTP4A2, NFAT5, LETM1, ATP1A1, AMMECR1L, PARG, CDS2, EIF2AK1, ZNF436, LRRC23, ZNF768, RILPL1, FAM222B, SLC4A3, SLC4A7, EEF1AKMT3, SPAG9, RLIM, TM7SF3, MAF1, DNAJA1, SEMG2,
ZNF587, ERLIN1, JPT2, PPP1R16A, SAR1A, SAV1, CKAP5, F13B, LIMA1, TEX26, SUPT20H, VANGL1, JMJD1C, MAP4, AKT1, ZNF460, CDK13, SNX30, HS2ST1, LRRC42, TTL, HERC4, YWHAH, JADE3, RNF168,
RAB7A, NCAPD2, PGRMC1, LMBR1, ACACA, PHC2, ZNHIT6, FBXL18, GRINA, DPY19L4, CD99P1, LMNB2, DEK, CRK, BRD3, FLNB, TAB2, RBMXL1, BAZ2B, PTPN11, DYNLT1, DDX47, PCID2, HGFAC, B4GALT5,
ZBED8L, MTA3, QSER1, ATRN, BCL6, IARS2, ANLN, PICALM, CHRAC1, ZC3H11A, SUN1, DYNC1H1, TUBGCP3, ANO6, ADAM17, FGFBP2, ZFYVE16, MLF1, PRPSAP1, CDCA7, LRP11, ZNF787, WIPI2, MKLN1, ZNF695,
PTTG1IP, RC3H2, AKAP11, PANK2, DAG1, RBCK1, GATA5, LDB2, CDK2, ZNF326, SLC38A2, CDK8, DIAPH3, SPRED2, TVP23A, MTERF1, KPNA1, CA3, CLASP1, INF2, MIB2, TBC1D2B, SLC7A1, GZF1, TCERG1L,
SNRPB, DGCR8, CRTC3, UBE2R2, SIRT1, ITPRID2, SPINDOC, RALA, FAM110A, PTPRA, ANKMY2, TTC23, RARRES2, GET4, ZBED1, CYP4F11, CUX1, CCDC7, CDK2AP1, BCR, POGLUT2, DCAF7, FABP2, MATN3, GNB1,
ZYG11B, DNAJB1, USP12, MAP3K20, SLC5A3, TTC39C, TM9SF2, DNAAF5, NR2F6, FXYD4, MNS1, PGBD3, RNF41, MAD1L1, EXTL2, ZDHHC20, VPS54, BMS1, ANKRD40, HSF1, CCSER2, FBXO34, REEP3, TNFAIP1, HIVEP1,
GLI4, BZW2, WSB1, NKX2-8, ZMYM1, PCGF2, TLN1, UBTD2, ZNF384, KHDRBS1, HIBADH, SMARCAL1, SOCS5, IFT56, PPP1R12C, VGLL4, MOV10, FOXM1
